microRNA set: NONHSAG019905
Species: Homo sapiens
Database: miEAA, NPInter mature

microRNAs (99):
hsa-miR-376c-3p hsa-miR-582-3p hsa-miR-302e hsa-miR-301b-3p hsa-miR-199a-5p hsa-miR-338-3p hsa-miR-3666 hsa-miR-373-3p hsa-miR-520f-3p hsa-miR-200b-5p hsa-miR-196b-3p hsa-miR-190b-5p hsa-miR-4458 hsa-miR-892c-3p hsa-miR-19b-1-5p hsa-miR-500b-5p hsa-miR-20b-3p hsa-miR-520d-5p hsa-miR-92a-1-5p hsa-miR-6866-3p hsa-miR-302d-3p hsa-miR-195-3p hsa-miR-4295 hsa-miR-425-5p hsa-miR-92b-3p
hsa-miR-93-3p hsa-miR-4500 hsa-miR-424-5p hsa-miR-16-1-3p hsa-miR-25-3p hsa-miR-429 hsa-miR-15b-5p hsa-miR-188-3p hsa-miR-520e-3p hsa-miR-103a-2-5p hsa-miR-301a-3p hsa-miR-519d-3p hsa-miR-363-5p hsa-miR-33b-3p hsa-miR-488-3p hsa-miR-106a-3p hsa-miR-130b-3p hsa-miR-132-3p hsa-miR-212-5p hsa-miR-655-3p hsa-miR-302b-3p hsa-miR-130a-3p hsa-miR-33a-3p hsa-miR-520b-3p hsa-miR-30e-3p
hsa-miR-127-5p hsa-miR-296-3p hsa-miR-190a-5p hsa-miR-199b-5p hsa-miR-106b-3p hsa-miR-372-3p hsa-miR-6835-3p hsa-miR-503-3p hsa-miR-4735-5p hsa-miR-18b-5p hsa-miR-154-3p hsa-miR-18a-3p hsa-miR-155-3p hsa-miR-22-3p hsa-miR-302a-3p hsa-miR-200c-3p hsa-miR-520a-5p hsa-miR-370-3p hsa-miR-487a-3p hsa-miR-367-3p hsa-miR-485-3p hsa-miR-493-5p hsa-miR-146b-5p hsa-miR-299-3p hsa-miR-4676-3p
hsa-miR-452-3p hsa-miR-454-3p hsa-miR-374c-5p hsa-miR-182-3p hsa-miR-490-3p hsa-miR-330-3p hsa-miR-144-3p hsa-miR-362-5p hsa-miR-520c-3p hsa-miR-326 hsa-miR-526b-3p hsa-miR-375-3p hsa-miR-30d-3p hsa-miR-30b-3p hsa-miR-342-3p hsa-miR-665 hsa-miR-6893-3p hsa-miR-7153-5p hsa-miR-3167 hsa-miR-146a-3p hsa-miR-152-3p hsa-miR-539-3p hsa-miR-497-3p hsa-miR-3129-5p
